Compound: MINAPRINE
Species: Homo sapiens
Database: DGIdb

Targets (9):
- ACHE (acetylcholinesterase (Yt blood group)): inhibitor; ChEMBL
- CHRM1 (cholinergic receptor muscarinic 1): agonist; ChEMBL
- DRD1 (dopamine receptor D1): agonist; ChEMBL, TEND, TdgClinicalTrial
- DRD2 (dopamine receptor D2): agonist; ChEMBL, TEND, TdgClinicalTrial
- HTR2A (5-hydroxytryptamine receptor 2A): inhibitor; ChEMBL, TEND, TdgClinicalTrial
- HTR2B (5-hydroxytryptamine receptor 2B): inhibitor; ChEMBL, TEND, TTD, TdgClinicalTrial
- HTR2C (5-hydroxytryptamine receptor 2C): inhibitor; ChEMBL, TEND, TdgClinicalTrial
- MAOA (monoamine oxidase A): inhibitor; ChEMBL
- SLC6A4 (solute carrier family 6 member 4): TEND, TdgClinicalTrial
